# MEDICATION USE (ANTITHROMBOTIC AGENTS)

Organism: Homo sapiens
Source: Enrichr library GWAS Catalog 2025
Set type: genes mapped to variants associated with a trait
Resource: https://www.ebi.ac.uk/gwas

Genes (10):
- CELSR2 (cadherin EGF LAG seven-pass G-type receptor 2)
- F5 (coagulation factor V)
- ABO (ABO, alpha 1-3-N-acetylgalactosaminyltransferase and alpha 1-3-galactosyltransferase)
- LDLR (low density lipoprotein receptor)
- CRHR1 (corticotropin releasing hormone receptor 1)
- ZPR1 (ZPR1 zinc finger)
- APOE (apolipoprotein E)
- LPL (lipoprotein lipase)
- ABCG8 (ATP binding cassette subfamily G member 8)
- LPA (lipoprotein(a))
